Disease: Meier-Gorlin syndrome 5
Species: Saccharomyces cerevisiae S288C
Database: Alliance of Genome Resources disease annotations
Description: A Meier-Gorlin syndrome that has material basis in homozygous or compound heterozygous mutation in the CDC6 gene on chromosome 17q21.
Identifier: DOID:0080516
Synonyms: MGORS5
Parent terms: is a autosomal recessive disease; is a Meier-Gorlin syndrome
Evidence codes: IEA electronic annotation

Associated genes (1):
- CDC6 (AAA family ATPase CDC6): implicated via orthology, IEA based on CDC6 (Hsa)
